Organism: Homo sapiens
Source: miEAA, miRTarBase mature

microRNAs (1):
- hsa-miR-9-5p

microRNA set: LRRTM1
